Set: GOBP_POSITIVE_REGULATION_OF_T_CELL_APOPTOTIC_PROCESS
Species: Mus musculus
Database: MSigDB 2026.2.Mm, GO biological process
Description: positive regulation of T cell apoptotic process
Exact source: GO:0070234

Members (15):
- Trp53 (transformation related protein 53)
- Tgfb2 (transforming growth factor, beta 2)
- Zc3h8 (zinc finger CCCH type containing 8)
- Cd47 (CD47 antigen (Rh-related antigen, integrin-associated signal transducer))
- Wnt5a (WNT family member 5A)
- Perp (PERP, TP53 apoptosis effector)
- Cd274 (CD274 antigen)
- Ccl5 (C-C motif chemokine ligand 5)
- Pdcd7 (programmed cell death 7)
- Ido1 (indoleamine 2,3-dioxygenase 1)
- Prelid1 (PRELI domain containing 1)
- Siglec1 (sialic acid binding Ig-like lectin 1, sialoadhesin)
- Nfkbid (nuclear factor of kappa light polypeptide gene enhancer in B cells inhibitor, delta)
- Bbc3 (BCL2 binding component 3)
- Adam8 (a disintegrin and metallopeptidase domain 8)
